Relations of Homo sapiens PDE9A in curated interaction databases, through Pathway Commons

PDE9A interacts with BAG3 (IntAct/BioGRID) [PMID 25416956, 32296183]; C12orf75 (IntAct/BioGRID) [PMID 27173435]; CDC37 (IntAct/BioGRID) [PMID 32296183]; CLK1 (IntAct/BioGRID) [PMID 25416956, 32296183]; CRY2 (IntAct/BioGRID) [PMID 25416956, 32296183]; CYSRT1 (IntAct/BioGRID) [PMID 32296183]; ERCC1 (IntAct) [PMID 35914814]; FXR1 (IntAct/BioGRID) [PMID 21653829]; FXR2 (IntAct/BioGRID) [PMID 21653829]; GORASP2 (IntAct/BioGRID) [PMID 25416956, 29892012]; HERC2 (IntAct) [PMID 35914814]; HIPK1 (IntAct) [PMID 35914814]; HNF4A (BIND) [PMID 14988562]; HNRNPL (BioGRID) [PMID 28611215]; IQCB1 (IntAct/BioGRID) [PMID 32296183]; KANK2 (IntAct/BioGRID) [PMID 32296183]; KRT34 (IntAct/BioGRID) [PMID 32296183]; KRTAP1-1 (IntAct/BioGRID) [PMID 32296183]; KRTAP1-3 (IntAct/BioGRID) [PMID 32296183]; KRTAP10-3 (BioGRID) [PMID 25416956]; KRTAP10-7 (IntAct/BioGRID) [PMID 32296183]; KRTAP10-8 (IntAct/BioGRID) [PMID 25416956, 32296183]; KRTAP10-9 (IntAct/BioGRID) [PMID 32296183]; KRTAP12-2 (IntAct/BioGRID) [PMID 32296183]; KRTAP12-3 (IntAct/BioGRID) [PMID 32296183].
PDE9A interacts with KRTAP4-2 (IntAct/BioGRID) [PMID 25416956]; KRTAP5-9 (IntAct/BioGRID) [PMID 32296183]; KRTAP9-2 (IntAct/BioGRID) [PMID 25416956]; LAGE3 (IntAct/BioGRID) [PMID 25416956, 32296183]; LINC02913 (IntAct/BioGRID) [PMID 25416956]; LMO2 (IntAct/BioGRID) [PMID 25416956]; NAA38 (IntAct/BioGRID) [PMID 25416956]; NEURL1 (BioGRID) [PMID 31068605]; NEURL1B (BioGRID) [PMID 31068605]; NFIL3 (IntAct/BioGRID) [PMID 32296183]; NOTCH2NLA (IntAct/BioGRID) [PMID 25416956, 31515488]; NPHP3 (IntAct/BioGRID) [PMID 27173435]; PHYHIPL (IntAct/BioGRID/HPRD) [PMID 16189514, 25416956, 32296183]; PRKG2 (IntAct/BioGRID) [PMID 27173435]; PRPF18 (IntAct/BioGRID) [PMID 32296183]; RSPRY1 (IntAct/BioGRID) [PMID 27173435]; SDCBP (IntAct/BioGRID) [PMID 32296183]; SNRNP70 (IntAct) [PMID 35914814]; SULT1E1 (IntAct/BioGRID) [PMID 25416956, 32296183]; TFAP4 (BioGRID) [PMID 21516116]; TRAF3 (BioGRID) [PMID 34745083]; TRIM32 (IntAct/BioGRID/HPRD) [PMID 16189514, 19060904, 25416956, 25910212, 26871637, 31515488 and 1 more]; TRPV6 (BioGRID) [PMID 25416956]; UBD (IntAct/BioGRID) [PMID 32296183]; UNC119 (IntAct/BioGRID) [PMID 26186194, 28514442, 33961781].
PDE9A interacts with UTP23 (IntAct/BioGRID) [PMID 25416956]; VIRMA (BioGRID) [PMID 29507755]; WDR5 (IntAct/BioGRID) [PMID 32296183]; ZMYM5 (IntAct) [PMID 35914814].